adult dMP2 Ilp7 neuron
Drosophila melanogaster, FlyBase phenotype annotations (phenotypic class, or the anatomical structure affected)

Adult dMP2 neuron. It develops from an embryonic/larval dMP2 Ilp7 neuron (with some remodeling) and is part of the posterior cluster of Ilp7 neurons in the adult. There are two large cells that strongly express Ilp7 and four to six small cells with weak expression in the ventral part of the posterior cluster.

Identifier: FBbt:00100539
Parent terms: is a dMP2 neuron; is a adult ventral posterior Ilp7 neuron

Genes whose perturbation gives this phenotype (1):
- fkh (fork head): fkh<6> PMID:18336071
